auroraa
Homo sapiens, Harmonizome dataset GeneRIF Biological Term Annotations

Set type: biological term
Association: gene-biological term associations from literature-supported statements describing functions of genes
Measurement: association by literature curation

Genes (72):
AKT1, AJUBA, FOS, EGFR, PARP1, AURKAIP1, IQGAP1, CENPA, TTK, CDK2, AR, CHEK2, TPX2, BRCA1, RAD51, USP2, SECISBP2L, RALA, TP53, KIF2C, GATA3, BRCA2, HDAC6, ATM, ZNF217,
FAF1, TFAP2A, SPIN1, CHFR, NFKB1, PUM2, PLK4, CKAP5, GADD45A, IGF1, RASSF1, MAPRE3, NUMA1, BORA, AURKA, SPAG5, VHL, LATS2, DAXX, NEDD9, DLGAP5, CCNB1, ESR1, NEK7, MYC,
NFKBIA, ELK1, PLK1, MMP2, HAUS8, TERF1, E2F3, TCF7L2, TP73, SIAH1, GSK3B, MTOR, CCND1, TACC3, USP7, PIK3CA, SET, AURKB, AUNIP, KRAS, CHUK, HNRNPK
